Therapeutic Target Database, discontinued target

Drugs by highest clinical status
Discontinued in Phase 1: BEPH (modulator)


Target: Polyamine unspecific (PLA)
